Butterfly Rash
Homo sapiens, Harmonizome dataset DisGeNET Gene-Phenotype Associations

Link: https://www.disgenet.org/browser/0/1/0/C0277942
Set type: phenotype
Association: gene-phenotype associations curated from genetic association studies
Measurement: genetic association by data aggregation from genome-wide association and other genetic association studies

Genes (13):
C1QA C1R CASP10 CTLA4 DNASE1 FCGR2A FCGR2B IRAK1 PTPN22 SPP1 STAT4 STING1 TREX1
